regulation of complement activation
Danio rerio, Gene Ontology annotations

Any process that modulates the frequency, rate or extent of complement activation.

Identifier: GO:0030449
Synonyms: regulation of complement cascade
Parent terms: is a regulation of immune effector process; is a regulation of humoral immune response
Regulates: regulates complement activation
Child terms with annotated genes: regulation of complement activation, lectin pathway (3)
Aspect: biological process
Evidence codes: IEA electronic annotation

Genes annotated directly (1):
- susd4 (sushi domain containing 4): involved in, IEA

Further genes annotated to more specific terms (3):
si:ch1073-376c22.1 si:ch211-215k15.4 si:ch73-359m17.2
